Organism: Danio rerio
Source: Alliance of Genome Resources disease annotations
Evidence codes: IEA electronic annotation

Associated genes (7):
- abcc8 (ATP binding cassette subfamily C member 8): implicated via orthology, IEA based on ABCC8 (Hsa)
- abcc8b (ATP binding cassette subfamily C member 8b): implicated via orthology, IEA based on ABCC8 (Hsa)
- gck (glucokinase (hexokinase 4)): implicated via orthology, IEA based on GCK (Hsa)
- ins (preproinsulin): implicated via orthology, IEA based on INS (Hsa), Ins2 (Mmu)
- insb (preproinsulin b): implicated via orthology, IEA based on INS (Hsa), Ins2 (Mmu)
- kcnj11 (potassium inwardly rectifying channel subfamily J member 11): implicated via orthology, IEA based on KCNJ11 (Hsa), Kcnj11 (Mmu)
- ptf1a (pancreas associated transcription factor 1a): implicated via orthology, IEA based on PTF1A (Hsa)

Disease: permanent neonatal diabetes mellitus
A neonatal diabetes that has material basis in homozygous mutation in the glucokinase gene (GCK), heterozygous mutation in the KCNJ11 and INS genes, or by heterozygous or homozygous mutation in the ABCC8 gene.
Identifier: DOID:0060639
Synonyms: PDMI; permanent diabetes mellitus, of infancy; permanent neonatal diabetes mellitus (PNDM); PNDM
Parent terms: is a autosomal dominant disease; is a autosomal recessive disease; is a neonatal diabetes mellitus
